Relations of Homo sapiens STAT5B in curated interaction databases, through Pathway Commons

STAT5B interacts with AARS1 (BioGRID) [PMID 22863883]; ABL1 (IntAct) [PMID 31175292]; ADAM32 (IntAct/BioGRID) [PMID 28514442, 33961781]; AFTPH (BioGRID) [PMID 21988832]; ALAD (BioGRID) [PMID 26344197]; ANKMY2 (BioGRID) [PMID 22863883]; APP (BioGRID) [PMID 21832049]; ASF1B (IntAct/BioGRID) [PMID 26496610]; BAG5 (BioGRID) [PMID 35831314]; CALM1 (BioGRID) [PMID 35140242]; CALM2 (IntAct/BioGRID) [PMID 35140242]; CALM3 (BioGRID) [PMID 35140242]; CBL (HPRD) [PMID 12193575]; CBR1 (IntAct) [PMID 35914814]; CCR5 (BioGRID) [PMID 11350939]; CD247 (BioGRID/HPRD) [PMID 9880255]; CDKN1A (IntAct/BioGRID) [PMID 32296183]; CENPJ (HPRD) [PMID 12198240]; CHAF1A (IntAct/BioGRID) [PMID 32296183]; CREBBP (IntAct) [PMID 9989503]; CRK (HPRD) [PMID 11097834, 16729043]; CRKL (HPRD) [PMID 10926930, 11097834]; CTLA4 (IntAct/BioGRID/HPRD) [PMID 16476059, 25241761]; CXCR4 (HPRD) [PMID 10506573]; DBN1 (IntAct/BioGRID) [PMID 35140242].
STAT5B interacts with DDR1 (IntAct) [PMID 22057045]; DLAT (IntAct/BioGRID) [PMID 26496610]; DLD (IntAct/BioGRID) [PMID 26496610]; DMRTA1 (BioGRID) [PMID 21988832]; DNAJA3 (IntAct) [PMID 21106534]; DPP9 (BioGRID) [PMID 22863883]; EGFR (BIND/IntAct/BioGRID/HPRD) [PMID 10558875, 16729043, 22729867]; ELP2 (BioGRID/HPRD) [PMID 10954736]; EP300 (HPRD) [PMID 9989503]; EPHA4 (IntAct) [PMID 31413325]; EPOR (IntAct/HPRD) [PMID 8977232, 31175292]; ERBB2 (IntAct) [PMID 31585087]; ERBB4 (BIND/IntAct/HPRD) [PMID 16729043]; ETS1 (HPRD) [PMID 10815800]; ETS2 (HPRD) [PMID 10815800]; FGFR2 (BioGRID) [PMID 21464042]; FLOT1 (IntAct/BioGRID) [PMID 35140242]; FLOT2 (IntAct/BioGRID) [PMID 35140242]; FOXN2 (IntAct) [PMID 31585087]; GHR (IntAct/BioGRID/HPRD) [PMID 8923468, 25241761]; HARS2 (BioGRID) [PMID 33961781]; HAX1 (BioGRID) [PMID 21988832]; HDLBP (BioGRID) [PMID 35831314]; HIVEP1 (IntAct/BioGRID) [PMID 26496610]; HNRNPA2B1 (BioGRID) [PMID 32296183].
STAT5B interacts with HNRNPL (BioGRID) [PMID 28611215]; HPGD (IntAct) [PMID 31585087]; IL15 (IntAct/BioGRID) [PMID 21988832]; IL2RA (HPRD) [PMID 10602027]; IL2RB (IntAct/BioGRID/HPRD) [PMID 8631883, 10602027]; IL7R (HPRD) [PMID 7719938, 15067053, 20974963]; IMPDH2 (IntAct/BioGRID) [PMID 35140242]; INSR (IntAct/BioGRID/HPRD) [PMID 9428692, 12456798]; JAK1 (BioGRID) [PMID 9047382]; JAK2 (BioGRID/HPRD) [PMID 9047382, 9575217, 10770492, 12538627, 12674509, 16306356 and 1 more]; JAK3 (BioGRID) [PMID 9047382]; KANSL3 (IntAct/BioGRID) [PMID 26496610]; KDM6B (BioGRID) [PMID 30224337]; KIT (BioGRID/HPRD) [PMID 10358045, 17554063]; LGALS14 (IntAct/BioGRID) [PMID 32296183]; LMO4 (IntAct/BioGRID) [PMID 32296183]; MAD1L1 (BioGRID) [PMID 35831314]; MAPK1 (BioGRID/HPRD) [PMID 10996427, 35831314]; MCMBP (BioGRID) [PMID 26344197]; MED25 (IntAct/BioGRID) [PMID 32296183]; MRPS6 (IntAct/BioGRID) [PMID 32296183, 33961781]; MVP (IntAct/BioGRID) [PMID 26496610]; NACA (IntAct/BioGRID) [PMID 35140242]; NCOR2 (HPRD) [PMID 11726519]; NIF3L1 (BioGRID) [PMID 22863883].
STAT5B interacts with NMI (BIND/IntAct/BioGRID/HPRD) [PMID 9989503]; NR3C1 (BioGRID/HPRD) [PMID 8878484, 11158330, 11435608]; NTRK1 (BioGRID) [PMID 25921289]; PDGFRA (HPRD) [PMID 9484840]; PDGFRB (HPRD) [PMID 9484840]; PDHA1 (IntAct/BioGRID) [PMID 26496610]; PDHB (IntAct/BioGRID) [PMID 26496610]; PDHX (IntAct/BioGRID) [PMID 26496610]; PGR (BioGRID) [PMID 21464042]; PIK3R3 (IntAct/BioGRID) [PMID 32296183]; POU2F1 (BioGRID/HPRD) [PMID 14645506, 16025120]; PPP2CA (HPRD) [PMID 11440634]; PRKN (BioGRID) [PMID 35256949]; PRLR (BioGRID) [PMID 20962278]; PSMC3 (IntAct/BioGRID) [PMID 35140242]; PTPN1 (IntAct/BioGRID/HPRD) [PMID 10993888, 12237455]; PTPN11 (BioGRID/HPRD) [PMID 10617656, 16729043]; PTPN2 (HPRD) [PMID 11773439]; PTPN6 (BioGRID/HPRD) [PMID 9211920]; PUS7L (IntAct/BioGRID) [PMID 26496610]; RARA (HPRD) [PMID 11929748]; RBBP4 (IntAct/BioGRID) [PMID 32296183]; RMC1 (BioGRID) [PMID 22939629]; RPA3 (IntAct/BioGRID) [PMID 35140242]; RPRD1A (BioGRID) [PMID 22863883].
STAT5B interacts with RPRD1B (BioGRID) [PMID 22863883]; SEC24A (BioGRID) [PMID 35831314]; SERTAD1 (BioGRID) [PMID 21988832]; SHC1 (BioGRID/HPRD) [PMID 10996427, 16729043]; SNX3 (BioGRID) [PMID 33961781]; SOCS2 (BioGRID) [PMID 28883622]; SRC (HPRD) [PMID 12621061, 16729043]; STAC (IntAct/BioGRID) [PMID 32296183]; STAP2 (IntAct/HPRD) [PMID 15611091]; STAT1 (HPRD) [PMID 10358045]; STAT3 (IntAct/BioGRID/HPRD) [PMID 9398404, 10558875, 25241761]; STAT5A (IntAct/BioGRID/HPRD) [PMID 8702919, 9162035, 9398404, 9528750, 10358045, 10537136 and 3 more]; SUOX (IntAct/BioGRID) [PMID 32296183]; SURF2 (BioGRID) [PMID 22863883]; TEK (HPRD) [PMID 14726409]; TFG (BioGRID) [PMID 21988832]; TOM1L1 (BioGRID) [PMID 22863883]; TPM1 (IntAct/BioGRID) [PMID 35140242]; TPM3 (IntAct/BioGRID) [PMID 35140242]; TPM4 (IntAct/BioGRID) [PMID 35140242]; TRIM25 (BioGRID) [PMID 29117863]; TRIM67 (BioGRID) [PMID 36215168]; TRMO (IntAct/BioGRID) [PMID 28514442, 33961781]; TSSK3 (IntAct/BioGRID) [PMID 32296183]; UBE2M (IntAct/BioGRID) [PMID 35140242].
STAT5B interacts with UBQLN2 (BioGRID) [PMID 33277362]; USP2 (IntAct/BioGRID) [PMID 32296183]; VCAM1 (IntAct/BioGRID) [PMID 19738201, 22623428]; WEE2-AS1 (BioGRID) [PMID 36168628]; ZNF410 (IntAct) [PMID 32296183].
STAT5B is in a complex with STAT3 (IntAct) [PMID 12039028, 14681455, 24058793]; STAT5A (IntAct) [PMID 12039028, 14681455, 15561601, 24058793].